Organism: Gallus gallus
Source: Gene Ontology annotations
Aspect: molecular function
Evidence codes: IBA biological aspect of ancestor; IEA electronic annotation; ISS sequence or structural similarity

Genes annotated directly (2):
- NSUN2 (NOP2/Sun RNA methyltransferase family member 2): enables, IBA; IEA; ISS
- NSUN4 (NOP2/Sun RNA methyltransferase family member 4): enables, IBA; IEA

GO term: mRNA (cytidine-5-)-methyltransferase activity
Catalysis of the reaction: a cytidine in mRNA + S-adenosyl-L-methionine = a 5-methylcytidine in mRNA + H+ + S-adenosyl-L-homocysteine.
Identifier: GO:0062152
Synonyms: mRNA (cytosine-5-)-methyltransferase activity
Parent terms: is a mRNA methyltransferase activity
